7BS N7-guanosine RNA methyltransferases
Homo sapiens, HGNC gene groups

References: PMID:39351878.

Identifier: HGNC group 3364
Parent terms: subgroup of 7BS DNA/RNA methyltransferases

Members (3):
- METTL1 (methyltransferase 1, tRNA methylguanosine)
- RNMT (RNA guanine-7 methyltransferase)
- BUD23 (BUD23 rRNA methyltransferase and ribosome maturation factor)
